Organism: Caenorhabditis elegans
Source: Gene Ontology annotations
Aspect: cellular component
Evidence codes: IEA electronic annotation

Genes annotated directly (1):
- K11H12.1 (Putative bolA-like protein K11H12.1): part of, IEA

Further genes annotated to more specific terms (5):
- ciao-1
- ciao-2B (MIP18 family protein F45G2.10)
- mms-19 (MMS19 nucleotide excision repair protein)
- nfs-1 (cysteine desulfurase)
- oxy-4

GO term: iron-sulfur cluster assembly complex
A protein complex capable of assembling an iron-sulfur (Fe-S) cluster.
Identifier: GO:1990229
Parent terms: is a protein-containing complex; part of cytoplasm
Child terms with annotated genes: cytosolic [4Fe-4S] assembly targeting complex (4); mitochondrial [2Fe-2S] assembly complex (1)
